PMC2481428-gb-2008-9-6-r96-S2.xls-Anni Cluster Annotation Up genes-User Case 1 Anni Cluster Annotation Up Regulated Genes
Homo sapiens, Enrichr library Rummagene signatures

Study: PMC2481428
Set type: gene sets mined from supplementary tables of open-access papers
Resource: https://rummagene.com/

Labelled up (33):
- AURKA (aurora kinase A)
- BUB1B (BUB1 mitotic checkpoint serine/threonine kinase B)
- CCNB2 (cyclin B2)
- CDC25B (cell division cycle 25B)
- CDCA5 (cell division cycle associated 5)
- CENPE (centromere protein E)
- CENPF (centromere protein F)
- CEP55 (centrosomal protein 55)
- CIT (citron rho-interacting serine/threonine kinase)
- CKS2 (CDC28 protein kinase regulatory subunit 2)
- DDIT4 (DNA damage inducible transcript 4)
- DLGAP5 (DLG associated protein 5)
- ENO2 (enolase 2)
- EZH2 (enhancer of zeste 2 polycomb repressive complex 2 subunit)
- KIF11 (kinesin family member 11)
- KIF23 (kinesin family member 23)
- MAP4 (microtubule associated protein 4)
- MELK (maternal embryonic leucine zipper kinase)
- MKI67 (marker of proliferation Ki-67)
- NKX2-1 (NK2 homeobox 1)
- PRC1 (protein regulator of cytokinesis 1)
- PTTG1 (PTTG1 regulator of sister chromatid separation, securin)
- PTTG2 (pituitary tumor-transforming 2)
- PTTG3P (pituitary tumor-transforming 3, pseudogene)
- SQSTM1 (sequestosome 1)
- STC1 (stanniocalcin 1)
- STC2 (stanniocalcin 2)
- TOP2A (DNA topoisomerase II alpha)
- TTK (TTK protein kinase)
- UBE2C (ubiquitin conjugating enzyme E2 C)
- UBE2M (ubiquitin conjugating enzyme E2 M)
- UBE2T (ubiquitin conjugating enzyme E2 T)
- UHRF1 (ubiquitin like with PHD and ring finger domains 1)
